microRNA set: FIS1
Species: Homo sapiens
Database: miEAA, miRTarBase mature

microRNAs (2):
hsa-miR-505-3p, hsa-miR-484
